Organism: Homo sapiens
Source: Harmonizome dataset Klijn et al., Nat. Biotechnol., 2015 Cell Line Gene Mutation Profiles
Set type: cell line
Association: gene-cell line associations by mutation of gene in cell line
Measurement: single nucleotide polymorphism by microarray

Genes (103):
- ABCA7 (ATP binding cassette subfamily A member 7)
- ACLY (ATP citrate lyase)
- ANKZF1 (ankyrin repeat and zinc finger peptidyl tRNA hydrolase 1)
- ARAP1 (ArfGAP with RhoGAP domain, ankyrin repeat and PH domain 1)
- ARHGAP32 (Rho GTPase activating protein 32)
- ARHGEF10L (Rho guanine nucleotide exchange factor 10 like)
- ARMC9 (armadillo repeat containing 9)
- ATP5F1D (ATP synthase F1 subunit delta)
- ATXN2 (ataxin 2)
- ATXN2L (ataxin 2 like)
- BOK (BCL2 family apoptosis regulator BOK)
- BRCA2 (BRCA2 DNA repair associated)
- CARF (calcium responsive transcription factor)
- CASK (calcium/calmodulin dependent serine protein kinase)
- CEBPZ (CCAAT enhancer binding protein zeta)
- CEP295 (centrosomal protein 295)
- CFAP184 (cilia and flagella associated protein 184)
- CHIC2 (cysteine rich hydrophobic domain 2)
- CLN6 (CLN6 transmembrane ER protein)
- CNTN6 (contactin 6)
- CPT1A (carnitine palmitoyltransferase 1A)
- DBNDD2 (dysbindin domain containing 2)
- DYNC1H1 (dynein cytoplasmic 1 heavy chain 1)
- EEFSEC (eukaryotic elongation factor, selenocysteine-tRNA specific)
- ERO1A (endoplasmic reticulum oxidoreductase 1 alpha)
- FBXO4 (F-box protein 4)
- FMNL1 (formin like 1)
- GNB1L (G protein subunit beta 1 like)
- GOLGB1 (golgin B1)
- GSN (gelsolin)
- GTPBP4 (GTP binding protein 4)
- HDDC3 (HD domain containing 3)
- HELZ2 (helicase with zinc finger 2)
- HERC1 (HECT and RLD domain containing E3 ubiquitin protein ligase family member 1)
- HKDC1 (hexokinase domain containing 1)
- IKBKB (inhibitor of nuclear factor kappa B kinase subunit beta)
- INO80E (INO80 complex subunit E)
- IPO4 (importin 4)
- ITGA5 (integrin subunit alpha 5)
- JADE1 (jade family PHD finger 1)
- JARID2 (jumonji and AT-rich interaction domain containing 2)
- KCTD3 (potassium channel tetramerization domain containing 3)
- KDM2B (lysine demethylase 2B)
- KLC4 (kinesin light chain 4)
- KMT2E (lysine methyltransferase 2E (inactive))
- LAMA5 (laminin subunit alpha 5)
- LEMD2 (LEM domain nuclear envelope protein 2)
- LIPA (lipase A, lysosomal acid type)
- MAN2C1 (mannosidase alpha class 2C member 1)
- MPND (MPN domain containing)
- MVD (mevalonate diphosphate decarboxylase)
- NARS2 (asparaginyl-tRNA synthetase 2, mitochondrial)
- NCDN (neurochondrin)
- NEMP2 (nuclear envelope integral membrane protein 2)
- NFE2L1 (NFE2 like bZIP transcription factor 1)
- NTN4 (netrin 4)
- NUDT15 (nudix hydrolase 15)
- NUP88 (nucleoporin 88)
- PARD3 (par-3 family cell polarity regulator)
- PCM1 (pericentriolar material 1)
- PGM2L1 (phosphoglucomutase 2 like 1)
- PI4KA (phosphatidylinositol 4-kinase alpha)
- PODXL (podocalyxin like)
- PPM1A (protein phosphatase, Mg2+/Mn2+ dependent 1A)
- PPP1R3D (protein phosphatase 1 regulatory subunit 3D)
- PTPN13 (protein tyrosine phosphatase non-receptor type 13)
- RDH14 (retinol dehydrogenase 14)
- RHBDD3 (rhomboid domain containing 3)
- RING1 (ring finger protein 1)
- RPAP3 (RNA polymerase II associated protein 3)
- RPN1 (ribophorin I)
- SAMD1 (sterile alpha motif domain containing 1)
- SAP130 (Sin3A associated protein 130)
- SCAMP3 (secretory carrier membrane protein 3)
- SELENOO (selenoprotein O)
- SIN3B (SIN3 transcription regulator family member B)
- SLC35B1 (solute carrier family 35 member B1)
- SLC35E4 (solute carrier family 35 member E4)
- SLC4A11 (solute carrier family 4 member 11)
- SMARCD2 (SWI/SNF related BAF chromatin remodeling complex subunit D2)
- SNX13 (sorting nexin 13)
- SPATA20 (spermatogenesis associated 20)
- SPECC1 (sperm antigen with calponin homology and coiled-coil domains 1)
- SRSF7 (serine and arginine rich splicing factor 7)
- SYNE1 (spectrin repeat containing nuclear envelope protein 1)
- TBCCD1 (TBCC domain containing 1)
- TCFL5 (transcription factor like 5)
- TCOF1 (treacle ribosome biogenesis factor 1)
- TIAM2 (TIAM Rac1 associated GEF 2)
- TIMM17B (translocase of inner mitochondrial membrane 17B)
- TIMM8A (translocase of inner mitochondrial membrane 8A)
- TMF1 (TATA element modulatory factor 1)
- TRIP4 (thyroid hormone receptor interactor 4)
- TUBGCP2 (tubulin gamma complex component 2)
- UNC119B (unc-119 lipid binding chaperone B)
- VHL (von Hippel-Lindau tumor suppressor)
- WAPL (WAPL cohesin release factor)
- WDR59 (WD repeat domain 59)
- XPO5 (exportin 5)
- YTHDC2 (YTH N6-methyladenosine RNA binding protein C2)
- ZNF317 (zinc finger protein 317)
- ZNF507 (zinc finger protein 507)
- ZNF526 (zinc finger protein 526)

Set: NCI-H28
disease: mesothelioma (pleura primary) (Cell Line Ontology, CLO_0008079)
